Structure: OL socket cell
Species: Caenorhabditis elegans
Database: Alliance of Genome Resources curated wild-type expression
Description: outer labial socket cell.
Identifier: WBbt:0008419
Parent terms: is a socket cell
Child terms with annotated genes: OLQsoVR (10); OLQsoVL (11); OLQsoDR (9); OLQsoDL (9); OLLsoR (9); OLLsoL (9)

Genes expressed here (2):
- adt-2 (A disintegrin and metalloproteinase with thrombospondin motifs adt-2;Peptidase M12B domain-containing protein): (Nematoda Life Stage, in situ reporter) PMID:21256840
- argk-1 (arginine kinase): (Nematoda Life Stage, in situ reporter) PMID:26923601

Further genes annotated to more specific terms (13):
lev-8, pdfr-1, ptr-10, ets-4, dpy-31, unc-7, inx-12, inx-5, dpy-14, pnc-1, itx-1, inx-13, nhr-67
